GO term: glucose-6-phosphate 1-epimerase activity
Species: Pseudomonas aeruginosa PAO1
Database: Gene Ontology annotations
Description: Catalysis of the reaction: alpha-D-glucose 6-phosphate = beta-D-glucose 6-phosphate.
Identifier: GO:0047938
Synonyms: glucose-6 phosphate 1-epimerase activity
Parent terms: is a racemase and epimerase activity, acting on carbohydrates and derivatives
Aspect: molecular function
Evidence codes: IEA electronic annotation

Genes annotated directly (2):
- PA3185 (hypothetical protein): enables, IEA
- PA5422 (hypothetical protein): enables, IEA
